Organism: Mus musculus
Source: Mouse Genome Informatics, Mammalian Phenotype annotations of single-gene genotypes

Genes whose perturbation gives this phenotype (2):
- Trp63 (transformation related protein 63): Trp63<tm1Fmc>/Trp63<tm1Fmc> PMID:10227294; Trp63<tm1Sin>/Trp63<tm1Sin> PMID:22274697; Trp63<tm1.1(cre)Ssig>/Trp63<tm1.1(cre)Ssig> PMID:23620512
- Vcan (versican): Vcan<em1Hwat>/Vcan<em1Hwat> PMID:31669737

Phenotype: absent epidermis
missing the epidermal cell layer in the skin
Identifier: MP:0001217
Synonyms: absence of epidermal layer; absence of epidermis
Parent terms: is a abnormal epidermal layer morphology
